Organism: Rattus norvegicus
Source: Rat Genome Database disease ontology annotations
Evidence codes: ISO sequence orthology; ISS sequence or structural similarity

Genes annotated directly (2):
- Med12 (mediator complex subunit 12): ISO from ClinVar PMID:28492532
- Tpm1 (tropomyosin 1): ISO from CTD; ISO from OMIM; ISO from ClinVar PMID:10400910; 1 more

Disease: dilated cardiomyopathy 1Y
A dilated cardiomyopathy that has material basis in mutation in the TPM1 gene on chromosome 15q22.1.
Identifier: DOID:0110457
Synonyms: CMD1Y
Parent terms: is a autosomal dominant disease; is a dilated cardiomyopathy
